# Cancer cell, Undefined, Lung Cancer

Organism: Homo sapiens
Source: CellMarker 2.0
Tissue: Undefined
Condition: Lung Cancer

Marker genes (1):
- NCAM1 (neural cell adhesion molecule 1): reported as NCAM; experiment (PMID 2165922)

Cell Ontology: CL:0001064
Papers: NCAM: a surface marker for human small cell lung cancer cells. FEBS letters 1990 (PMID 2165922)
